alpha 1-Antitrypsin Deficiency
Homo sapiens, DisGeNET, all sources

UMLS: C0221757
Class: Disease or Syndrome

Score 0.3 or more (1):
SERPINA1

Score 0.1 to 0.3 (2):
ELANE, COPD

Score below 0.1, mostly text-mined (70):
SERPINA3, CRP, ELN, HFE, SERPINA13P, A2M, ADRA1D, SERPING1, CAT, TNF, AAVS1, ACADVL, AMELX, AMFR, ATD, ATP7B, BPI, KLF9, CFTR, CHRNA3, CYP21A2, DBP, ACE, CELA1, GC,
GSTP1, HADHA, IL10, IDO1, IREB2, MMP12, MPO, MVK, NPC1, SERPINA5, PIM1, PROP1, PRTN3, SMS, TERT, TGFB1, KLF10, TWIST1, UBB, VWF, TFEB, MSC, TGM5, HERPUD1, SCO2,
MAN1B1, ATF6, ACAD8, MYO15A, TMBIM4, DNAJB11, IL17D, FEV, SELENOS, MYDGF, UGGT1, HAMP, GCNA, SFXN1, OTOA, IL27, SVIP, EYS, PLF, TLX1NB
